microRNA set: cristae formation (GO:0042407)
Species: Homo sapiens
Database: miEAA, GO Annotations indirect mature

microRNAs (252):
hsa-let-7b-5p, hsa-let-7c-5p, hsa-miR-1-3p, hsa-miR-100-3p, hsa-miR-103a-2-5p, hsa-miR-106a-5p, hsa-miR-106b-5p, hsa-miR-122-3p, hsa-miR-1251-3p, hsa-miR-1257, hsa-miR-125a-5p, hsa-miR-1262, hsa-miR-1272, hsa-miR-1273h-5p, hsa-miR-1277-5p, hsa-miR-1287-5p, hsa-miR-136-5p, hsa-miR-141-3p, hsa-miR-142-5p, hsa-miR-143-5p, hsa-miR-148a-5p, hsa-miR-149-3p, hsa-miR-16-5p, hsa-miR-17-5p, hsa-miR-1827,
hsa-miR-190a-3p, hsa-miR-1915-3p, hsa-miR-193b-3p, hsa-miR-200a-3p, hsa-miR-204-5p, hsa-miR-20a-5p, hsa-miR-20b-5p, hsa-miR-210-5p, hsa-miR-211-5p, hsa-miR-2113, hsa-miR-2115-5p, hsa-miR-218-5p, hsa-miR-2355-5p, hsa-miR-24-3p, hsa-miR-25-3p, hsa-miR-25-5p, hsa-miR-26b-5p, hsa-miR-296-3p, hsa-miR-302c-5p, hsa-miR-302f, hsa-miR-30b-3p, hsa-miR-30c-1-3p, hsa-miR-30c-2-3p, hsa-miR-3122, hsa-miR-3135b,
hsa-miR-3136-5p, hsa-miR-3180, hsa-miR-3180-3p, hsa-miR-3183, hsa-miR-3187-3p, hsa-miR-3192-5p, hsa-miR-3196, hsa-miR-32-5p, hsa-miR-323a-5p, hsa-miR-324-5p, hsa-miR-331-3p, hsa-miR-335-5p, hsa-miR-338-3p, hsa-miR-34a-5p, hsa-miR-3609, hsa-miR-3622a-3p, hsa-miR-3622b-3p, hsa-miR-363-3p, hsa-miR-365a-3p, hsa-miR-365b-3p, hsa-miR-3664-5p, hsa-miR-367-3p, hsa-miR-3675-3p, hsa-miR-3689a-3p, hsa-miR-3689b-3p,
hsa-miR-3689c, hsa-miR-3689d, hsa-miR-376a-5p, hsa-miR-377-5p, hsa-miR-382-5p, hsa-miR-383-3p, hsa-miR-3913-5p, hsa-miR-3924, hsa-miR-3929, hsa-miR-3938, hsa-miR-3944-5p, hsa-miR-3973, hsa-miR-3977, hsa-miR-423-3p, hsa-miR-4266, hsa-miR-4277, hsa-miR-4284, hsa-miR-4293, hsa-miR-4318, hsa-miR-4325, hsa-miR-4328, hsa-miR-4434, hsa-miR-4435, hsa-miR-4439, hsa-miR-4466,
hsa-miR-4478, hsa-miR-449c-3p, hsa-miR-4505, hsa-miR-450a-1-3p, hsa-miR-4513, hsa-miR-4516, hsa-miR-4522, hsa-miR-4524a-3p, hsa-miR-4536-5p, hsa-miR-4537, hsa-miR-454-5p, hsa-miR-455-3p, hsa-miR-4649-3p, hsa-miR-4659a-3p, hsa-miR-4659b-3p, hsa-miR-4691-5p, hsa-miR-4695-5p, hsa-miR-4701-3p, hsa-miR-4701-5p, hsa-miR-4705, hsa-miR-4709-3p, hsa-miR-4712-3p, hsa-miR-4722-5p, hsa-miR-4723-3p, hsa-miR-4728-5p,
hsa-miR-4733-5p, hsa-miR-4742-3p, hsa-miR-4746-3p, hsa-miR-4747-5p, hsa-miR-4749-3p, hsa-miR-4755-5p, hsa-miR-4760-5p, hsa-miR-4768-3p, hsa-miR-4778-3p, hsa-miR-4779, hsa-miR-4786-3p, hsa-miR-4793-3p, hsa-miR-4796-3p, hsa-miR-484, hsa-miR-485-5p, hsa-miR-495-3p, hsa-miR-495-5p, hsa-miR-5006-3p, hsa-miR-5011-5p, hsa-miR-508-5p, hsa-miR-515-5p, hsa-miR-518e-3p, hsa-miR-5196-5p, hsa-miR-519d-3p, hsa-miR-519e-5p,
hsa-miR-520f-5p, hsa-miR-520g-3p, hsa-miR-520h, hsa-miR-526b-3p, hsa-miR-539-5p, hsa-miR-542-3p, hsa-miR-548ah-5p, hsa-miR-548s, hsa-miR-552-5p, hsa-miR-5580-3p, hsa-miR-5581-3p, hsa-miR-5589-5p, hsa-miR-5590-3p, hsa-miR-568, hsa-miR-5688, hsa-miR-5690, hsa-miR-5703, hsa-miR-5787, hsa-miR-584-3p, hsa-miR-588, hsa-miR-590-3p, hsa-miR-6086, hsa-miR-6089, hsa-miR-6134, hsa-miR-615-3p,
hsa-miR-618, hsa-miR-621, hsa-miR-623, hsa-miR-6499-3p, hsa-miR-6512-3p, hsa-miR-6513-5p, hsa-miR-6516-5p, hsa-miR-652-3p, hsa-miR-658, hsa-miR-661, hsa-miR-665, hsa-miR-671-5p, hsa-miR-6720-5p, hsa-miR-6731-5p, hsa-miR-6736-5p, hsa-miR-6741-5p, hsa-miR-6742-3p, hsa-miR-6746-5p, hsa-miR-6749-3p, hsa-miR-675-5p, hsa-miR-6752-3p, hsa-miR-6756-3p, hsa-miR-6764-5p, hsa-miR-6765-3p, hsa-miR-6769b-3p,
hsa-miR-6771-3p, hsa-miR-6771-5p, hsa-miR-6776-5p, hsa-miR-6777-3p, hsa-miR-6779-5p, hsa-miR-6780a-5p, hsa-miR-6785-5p, hsa-miR-6788-5p, hsa-miR-6792-3p, hsa-miR-6799-5p, hsa-miR-6800-3p, hsa-miR-6808-5p, hsa-miR-6816-5p, hsa-miR-6840-3p, hsa-miR-6849-3p, hsa-miR-6851-5p, hsa-miR-6855-3p, hsa-miR-6857-3p, hsa-miR-6858-3p, hsa-miR-6875-3p, hsa-miR-6878-5p, hsa-miR-6883-3p, hsa-miR-6883-5p, hsa-miR-6884-5p, hsa-miR-6885-3p,
hsa-miR-6892-3p, hsa-miR-6893-5p, hsa-miR-6894-5p, hsa-miR-7-1-3p, hsa-miR-7-2-3p, hsa-miR-7-5p, hsa-miR-7106-5p, hsa-miR-7113-3p, hsa-miR-7160-5p, hsa-miR-7162-3p, hsa-miR-744-5p, hsa-miR-766-3p, hsa-miR-7703, hsa-miR-7706, hsa-miR-7846-3p, hsa-miR-7977, hsa-miR-8061, hsa-miR-8085, hsa-miR-877-3p, hsa-miR-887-5p, hsa-miR-9-3p, hsa-miR-92a-3p, hsa-miR-92b-3p, hsa-miR-93-5p, hsa-miR-940,
hsa-miR-95-5p, hsa-miR-96-5p
